Organism: Sus scrofa
Source: Gene Ontology annotations
Aspect: biological process
Evidence codes: IEA electronic annotation

Genes annotated directly (1):
- IL29 (interleukin 29 (interferon, lambda 1)): involved in, IEA

GO term: negative regulation of memory T cell differentiation
Any process that stops, prevents, or reduces the rate of memory T cell differentiation.
Identifier: GO:0043381
Synonyms: down regulation of memory T cell differentiation; down-regulation of memory T cell differentiation; downregulation of memory T cell differentiation; negative regulation of memory T lymphocyte differentiation; negative regulation of memory T-cell differentiation; negative regulation of memory T-lymphocyte differentiation
Parent terms: is a negative regulation of immune effector process; is a regulation of memory T cell differentiation; is a negative regulation of T cell differentiation; is a negative regulation of immune response
Regulates: negatively regulates memory T cell differentiation
